# increased liver glycogen level

Organism: Mus musculus (genes given as human orthologs)
Source: Harmonizome dataset MPO Gene-Phenotype Associations
Set type: phenotype
Association: gene-phenotype associations from phenotyping studies of knockout mice
Measurement: association by various assays depending on phenotype

greater than the normal concentration of a readily converted carbohydrate reserve in liver (Mammalian Phenotype Ontology, MP_0010400)

Genes (11):
FGF21 CAV1 GSK3A DNAJC15 FNIP1 SCG5 CTHRC1 MLXIPL NHLRC1 MAN2C1 GBE1

Link: http://www.informatics.jax.org/searches/Phat.cgi?id=MP:0010400
